Organism: Mus musculus
Source: miEAA, miRBase Seed family mature

microRNAs (1):
mmu-miR-1933-5p

microRNA set: GUCAUGG
